Organism: Mus musculus
Source: miEAA, NPInter mature

microRNAs (8):
mmu-miR-137-3p, mmu-miR-1958, mmu-miR-17-3p, mmu-miR-666-3p, mmu-miR-20b-3p, mmu-miR-20a-3p, mmu-miR-376c-3p, mmu-miR-133a-3p

microRNA set: Sgpl1
